Organism: Canis lupus familiaris
Source: Gene Ontology annotations
Aspect: biological process
Evidence codes: IEA electronic annotation

Genes annotated directly (1):
- CRB2 (crumbs cell polarity complex component 2): involved in, IEA

GO term: notochord formation
The formation of the notochord from the chordamesoderm. The notochord is composed of large cells packed within a firm connective tissue sheath and is found in all chordates at the ventral surface of the neural tube. In vertebrates, the notochord contributes to the vertebral column.
Identifier: GO:0014028
Parent terms: is a anatomical structure formation involved in morphogenesis; part of nervous system development; part of notochord morphogenesis
